Organism: Homo sapiens
Source: miEAA, GO Annotations indirect mature

microRNAs (6):
hsa-miR-362-3p, hsa-miR-3941, hsa-miR-1284, hsa-miR-335-5p, hsa-miR-329-3p, hsa-miR-4789-5p

microRNA set: regulation of skeletal muscle contraction by action potential (GO:0100001)
